Organism: Bos taurus
Source: Gene Ontology annotations
Aspect: cellular component
Evidence codes: IBA biological aspect of ancestor; IEA electronic annotation

Genes annotated directly (2):
- STRADB (STE20 related adaptor beta): part of, IBA
- STRADA (STE20 related adaptor alpha): part of, IBA

Genes annotated directly: part of, IEA (8):
- TAB3 (TGF-beta activated kinase 1 (MAP3K7) binding protein 3)
- SMG9 (SMG9 nonsense mediated mRNA decay factor)
- RAF1
- KRAS (KRAS proto-oncogene, GTPase)
- AMHR2 (anti-Mullerian hormone receptor type 2)
- STK11
- AMH (anti-Mullerian hormone)
- TAB2 (TGF-beta activated kinase 1 (MAP3K7) binding protein 2)

Further genes annotated to more specific terms (99):
ACVR1, ACVR1B, ACVR1C, ACVR2A, ACVR2B, AKAP14, ATG101, ATG13, CCNA1, CCNA2, CCNB1, CCNB2, CCNB3, CCNC, CCND1, CCND2, CCND3, CCNE1, CCNE2, CCNF, CCNG1, CCNG2, CCNH, CCNI2, CCNJ,
CCNL1, CCNL2, CCNO, CCNP, CCNQ, CCNT1, CCNT2, CDK1, CDK12, CDK13, CDK15, CDK16, CDK17, CDK19, CDK2, CDK3, CDK4, CDK5, CDK5R1, CDK5R2, CDK6, CDK7, CDK8, CDK9, CDKN1A,
CDKN2D, CHUK, CKS1B, CKS2, CNPPD1, CSNK2A1, CSNK2A2, CSNK2B, DAPK1, DBF4, DBF4B, ERC1, ERCC2, ERCC3, G3MX00, GTF2H1, GTF2H2, GTF2H3, GTF2H5, IKBKB, IKBKG, LOC132345077, LOC505773, MED12, MNAT1,
PARD3, PCNA, PHKA1, PHKA2, PHKG1, PHKG2, PRKACA, PRKACB, PRKAR1A, PRKAR1B, PRKAR2A, PRKAR2B, PRKCI, PYCARD, RB1, RB1CC1, SESN2, SMCR8, SNW1, TBC1D5, TGFBR1, ULK1, XRCC5, XRCC6

GO term: serine/threonine protein kinase complex
A protein complex which is capable of protein serine/threonine kinase activity.
Identifier: GO:1902554
Parent terms: is a protein kinase complex
Child terms with annotated genes: cyclin-dependent protein kinase holoenzyme complex (58); cAMP-dependent protein kinase complex (8); protein kinase CK2 complex (3); phosphorylase kinase complex (4); IkappaB kinase complex (5); protein kinase 5 complex (3); Dbf4-dependent protein kinase complex (2); carboxy-terminal domain protein kinase complex (16); activin receptor complex (6); DNA-dependent protein kinase complex (2); PAR polarity complex (2); Atg1/ULK1 kinase complex (7); DAPK1-calmodulin complex (1)
